Phenotype: short disorganized microtubule bundle
Species: Schizosaccharomyces pombe
Database: PomBase single-locus phenotype annotations
Description: A physical cellular phenotype in which microtubule bundles are shorter than normal and have an abnormal structure. Typically, microtubule bundles do not reach the cell tips and are not aligned parallel to the long axis of the cell.
Identifier: FYPO:0005796
Synonyms: short disorganised microtubule bundle; short microtubule bundle with abnormal structure
Parent terms: is a short microtubule bundle

Genes whose perturbation gives this phenotype (1):
- tip1 (CLIP170 family protein Tip1): tip1delta (deletion, microscopy) PMID:11007487
